Organism: Xenopus tropicalis
Source: Alliance of Genome Resources disease annotations
Evidence codes: IEA electronic annotation

Associated genes (1):
- hoxa1 (homeobox A1): implicated via orthology, IEA based on HOXA1 (Hsa), Hoxa1 (Mmu)

Disease: Athabaskan brainstem dysgenesis syndrome
A brain disease that is characterized by brainstem dysgenesis, has material basis in homozygous mutations in the HOXA1 gene.
Identifier: DOID:0050682
Synonyms: ABDS; Athabaskan brainstem dysgenesis; HOXA1-RELATED CONDITION; HOXA1-RELATED DISORDER; HUMAN HOXA1 SYNDROMES; Navajo brainstem syndrome
Parent terms: is a autosomal recessive disease; is a sensorineural hearing loss; is a ocular motility disease; is a Nervous System Malformations; is a brain disease
